TRICLOFENOL
Homo sapiens, Probes & Drugs

Targets (5):
- HPGD (15-hydroxyprostaglandin dehydrogenase): biochemical pActivity 5.25
- HSD17B10 (hydroxysteroid 17-beta dehydrogenase 10): biochemical pActivity 4.5
- LEF: biochemical pActivity 4.6
- RORC (RAR related orphan receptor C): biochemical pActivity 4.45
- TSHR (thyroid stimulating hormone receptor): biochemical pActivity 4.4
